Organism: Homo sapiens
Source: Harmonizome dataset HMDB Metabolites of Enzymes
Set type: metabolite
Association: protein-metabolite associations by manual literature curation
Measurement: association by literature curation

Genes (34):
- APOA1 (apolipoprotein A1)
- APOA4 (apolipoprotein A4)
- APOA5 (apolipoprotein A5)
- APOB (apolipoprotein B)
- APOC3 (apolipoprotein C3)
- APOE (apolipoprotein E)
- CD36 (CD36 molecule (CD36 blood group))
- CEL (carboxyl ester lipase)
- CES1 (carboxylesterase 1)
- CETP (cholesteryl ester transfer protein)
- CPT1A (carnitine palmitoyltransferase 1A)
- CPT1B (carnitine palmitoyltransferase 1B)
- CPT2 (carnitine palmitoyltransferase 2)
- DGAT1 (diacylglycerol O-acyltransferase 1)
- DGAT2 (diacylglycerol O-acyltransferase 2)
- LIPA (lipase A, lysosomal acid type)
- LIPC (lipase C, hepatic type)
- LIPE (lipase E, hormone sensitive type)
- LIPF (lipase F, gastric type)
- LIPG (lipase G, endothelial type)
- LPL (lipoprotein lipase)
- MGLL (monoglyceride lipase)
- MOGAT1 (monoacylglycerol O-acyltransferase 1)
- MOGAT2 (monoacylglycerol O-acyltransferase 2)
- MOGAT3 (monoacylglycerol O-acyltransferase 3)
- MTTP (microsomal triglyceride transfer protein)
- P4HB (prolyl 4-hydroxylase subunit beta)
- PLB1 (phospholipase B1)
- PNLIP (pancreatic lipase)
- PNLIPRP1 (pancreatic lipase related protein 1)
- PNLIPRP2 (pancreatic lipase related protein 2 (gene/pseudogene))
- PNPLA3 (patatin like domain 3, 1-acylglycerol-3-phosphate O-acyltransferase)
- PNPLA4 (patatin like domain 4, phospholipase and triacylglycerol lipase)
- SLC27A1 (solute carrier family 27 member 1)

Gene list: TG(18:2(9Z,12Z)/22:5(4Z,7Z,10Z,13Z,16Z)/20:2n6)
Link: http://www.hmdb.ca/metabolites/HMDB52728
